# LINC01609

Organism: Homo sapiens
Source: Enrichr library lncHUB lncRNA Co-Expression
Set type: genes whose expression correlates most with the named gene across public RNA-seq samples
Resource: https://amp.pharm.mssm.edu/lnchub/

Genes (100):
ACTN3, AGO2, ALX3, ANKRD61, ARID3B, ATAD2, ATXN7L2, BAHD1, BOP1, C21orf58, C8orf76, CAPZA3, CBX2, CD200R1L, CDAN1, COL25A1, COL6A1, COL6A2, CRABP1, CUL4B, DCAF12L2, DIP2A, DSCC1, EBF3, ENOX2,
EYA1, EZH2, FAM91A1, FBXO24, FGD1, GAS2, GCNT7, GLRX3, GNB1L, GPR20, GSC2, HIC2, HLX, HNRNPA1, HNRNPA1L2, HNRNPA1L3, IGF2BP1, INKA1, KCNAB3, KERA, LOXL2, LSS, MAGEL2, MCM3AP, MEOX1,
MEX3B, MIER2, NKX2-6, NSMCE2, NTAQ1, OBSCN, OLFML2B, OR52E4, OR8D2, OSR2, OTUD3, PCNT, PLAG1, PLCXD1, PLCZ1, PPEF1, PPM1F, PRLH, PRSS12, RANBP1, RASL11B, RNF216, RSPO2, SCX, SEPTIN5,
SMARCB1, SMIM17, SPATC1L, TAS2R13, TAS2R19, TAS2R20, TAS2R50, TBC1D31, TBKBP1, TBX1, TCEAL7, THBS4, TMEM269, TMEM65, TNMD, TOP3B, TXNDC8, TYW2, UPF3B, ZFP28, ZFTA, ZHX1-C8orf76, ZNF696, ZNF74, ZNF786
